H3K4me3_T-cell acute lymphoblastic leukemia_hg19_1
Homo sapiens, Harmonizome dataset ENCODE Histone Modification Site Profiles

Set type: histone modification site profile
Association: gene-histone modification site profile associations by modification of histone near gene in cell line
Measurement: histone DNA-binding by ChIP-seq

Genes (2162):
CENPK, ASPH, ASTE1, BST1, ALDH3B2, ADCK1, CFAP210, CEP162, CCM2, ATP6V0D1, AFF4, BLCAP, ANKRD13C, CHUK, CHCHD10, ATP7B, AGBL2, ANO8, CD83, CWF19L1, AP5M1, CD63, DARS1, BMPR2, ADO,
CNP, ASB8, CNOT4, ATXN2, BTBD19, ARHGAP29, AFG3L2, CWF19L2, CCT6A2P, CINP, ATP1B1, ABI3, CIMIP6, C5orf24, CKAP2L, CEP131, CEP41, ATP5F1C, ADRB1, CAMK2G, BDP1, CUTA, CD1D, AGO1, BCAS3,
CHRNE, ACSL1, AP1S2, ACTR1A, ACACA, C12orf43, ATF7IP, CHCHD2, CETN2, ARL6IP6, ANKS6, BFAR, CCT7, BUD13, ATP11B, ATF1, BET1, CNKSR2, ACTR1B, COQ8A, CES2, NCBP3, CALM3, ATP6V1G2, TMEM250,
CRLS1, ACER3, AGTRAP, CEP152, CLCN7, CDK4, CATSPERD, ANKRD6, CEP57, C12orf57, ADAMTS6, BRWD1, CUX1, CRLF2, CPA6, ARMC7, ATP13A1, CCT2, CMPK1, CENPQ, CCNB2, CASP9, INTS11, CALCOCO2, C11orf65,
APOA1, CHSY1, CCR8, CHTF8, C18orf32, ARNT, CHST12, ADGRA3, ATP5MF, CTDSPL, DAGLB, ARHGEF6, AP2M1, AP2S1, CEP112, ATMIN, CTDSPL2, C15orf62, ABHD6, ANKRD52, COX15, ACADM, CMC4, CERS2, APLP2,
AP3S2, AGPAT4, CRLF3, COMMD1, ATP2A1, CTNND1, AARSD1, CAPN5, ALKBH8, BLM, ATP6V0A2, C19orf44, CSNK1A1, ANKRD40, BATF2, COPZ1, C10orf88, BMS1P4, BLOC1S1-RDH5, ATP6V0CP3, ANKRD42, CAPZA1, CAGE1, CEP63, CYTH2,
C18ORF21, ZFTA, B3GAT3, ARID4A, ANKFY1, CBX3P2, ABCD3, CCS, ABCD4, ANP32E, COX14, COLGALT1, ATXN7, ABCB9, CACNB1, ABI2, ARIH2OS, AGA, C19orf12, ADGRA2, CD81, ANKRD33, CDC123, CNOT7, C8orf33,
ATL3, CCNH, COPS4, ALKBH5, BMPR1B, C14orf119, CBR4, ARF3, CEP70, ANKRD37, CTTNBP2NL, CPAP, CDC45, ALKBH6, ATP6V0B, CCDC127, CSTF2, CTC1, ANKRD28, CCDC47, CDK5RAP1, ANKLE2, C21orf91, ABCB7, BCS1L,
KNL1, CTR9, CEP295, CEBPZ, FMC1, ARHGAP11A, C17orf75, CTSO, AKAP9, CASP7, KICS2, DAD1, AMMECR1L, ASL, ARHGAP10, CA13, CEP128, CCDC82, BEX4, AP1G1, CPSF1, CBY1, ARRDC1, ARMC5, METTL26,
ADSL, C1GALT1C1, ARMC8, DBT, CYB561A3, CLSTN3, BBS9, CEP350, CBX1, BLVRB, BCDIN3D, CYB561D2, CLEC16A, ATPAF2, ATG3, C9orf72, CD70, ANKS3, DAZAP1, CCDC102B, DBR1, CMPK2, CACUL1, ABHD12, ABHD10,
NICOL1, CFAP20, CLP1, CHD6, DCUN1D1, CCDC134, ANO6, COPS2, ATXN7L2, BTBD9, ANXA1, ATP5PD, COL9A2, ALG14, BBLN, C2orf68, DCTN2, ADGRF3, ANKRD36, ADAMTS13, ANKH, YJU2B, AGO2, DCP1B, CCDC146,
DBP, RMP64, CHIC2, COPS7A, MCUB, BBS2, C2CD4C, ANKRD27, CENPC, CEP126, CCNG1, CDC27, CDC42BPG, LINC02693, CPOX, CD164, B4GALT5, AP1M1, ILRUN, CANX, AKAP11, CHMP6, CENATAC, ARL13B, CXorf58,
BRD7, COASY, COQ2, AGPAT2, ATOH8, CTXN1, ACP2, CYB5D2, CYP51A1, APOBEC3G, BAG5, ARMH4, ATG5, PALM2AKAP2, CNPPD1, ATAD3B, CCT8, ARHGAP22, C19orf73, CABLES1, BCR, BCL2A1, ABL2, ATP6V1C1, ARL1,
CPVL, AP4E1, CYB5R3, CDC25B, EOLA2, COIL, ATAD2B, QNG1, CLN3, CHERP, CEPT1, CRISPLD2, CD28, LINC01621, CTNNBL1, B3GALT6, BBS7, C11orf71, ATP6V1H, ATP6V1A, CRY1, AKAP8L, CHKB-CPT1B, ALDH4A1, ATAD1,
ATF4, ASPSCR1, LIAT1, B4GALT4, BAG1, AVEN, AP1AR, AFMID, CORO1C, CD46, ASMT, BMP8A, CDC6, CCDC180, CSNK1G2, C3orf38, ABT1, CHST7, BDH2, ATP5MC2, CLASP1, CALM1, CNPY3, ALG10B, ATL2,
CUL1, ZNG1B, CNOT1, CETN3, CHORDC1, CSRNP1, CTDNEP1, ARL6IP4, B3GNT2, BORCS6, CEBPE, CENPE, ATP11A, CLK2, GPAT4, ABCA11P, CENPBD1P, FAAP100, PCOTH, AGFG2, BACC1, ASB9, CRACR2B, CALCOCO1, TEDC2,
CGN, CASKIN1, ABHD14A, FNDC11, C4orf33, C11orf96, CMTM7, CREBL2, BCAP31, APOL1, DORIP1, EPOP, CFL1, CHRAC1, BICDL1, C9orf163, CTU2, CLPP, CLSPN, ERG28, C1orf220, ALG8, CROT, CNTROB, CHMP5,
CD109, CA11, CHD1, CENPA, BCL6B, C9orf40, AK9, CDCA5, VSIR, ASAH1, GOLM2, ABCC8, ATF7IP2, ARAF, C17orf58, ACTG1, DARS2, BABAM1, AHCYL1, B3GNT1, CHLSN, CCDC116, AK7, CORO7, CDC42EP2,
CLTCL1, C11orf24, ATXN7L3, CRNDE, BAD, CLEC12A, GET3, BCL2L2, ABCB10, CHEK2, CASKIN2, CCNC, ALG5, BLOC1S5, CD151, CMTR2, ARL3, CAMSAP1, CATSPERE, APPL1, ANKRD35, CDK17, PEX39, ANAPC2, CHKA,
CCDC124, AHR, C10orf95, CNPY4, CLIP4, C4orf36, ATP5MG, CERT1, MIR646HG, C1orf21, ABTB2, RIOX1, ARMH1, DCLK3, C9orf50, CREB3L2, ABCC5, BRAP, CAMK2N2, CYBC1, CFL2, ARMC10, COA5, COX7B, ARK2N,
CDK5RAP2, BAIAP2, SLIRP-OT1, BCL7C, CLYBL, CLIC4, ARHGAP19, BACE2, DCTN3, CRYZ, ABHD14B, CAD, CYB5R5, CNBP, ACTN3, LINC03040, VPS35L, CUEDC2, BTBD8, AP5S1, CAMTA2, C16orf46, CEP85, CHST10, ANKRD13D,
CEP164, APAF1, ABCF3, CDKAL1, CRK, CCNJ, CD2AP, CTRB1, ACAD11, CCDC144BP, ARL2-SNX15, CPPED1, AP4M1, CASP8, ARMC2, BLOC1S4, ABHD2, CXCR6, AMIGO1, CEP85L, AAMDC, COMMD7, AMDHD2, CCT4, DCTN1,
DCP1A, CHMP4A, CSTB, CASP8AP2, CD247, ACAP3, CCDC97, CDPF1, C2orf69, CDHR2, CRACR2A, CFAP410, COX10, CNIH3, ARRDC1-AS1, CASC15, CCZ1B, ABHD4, CCZ1, APOOL, ARHGAP18, C2CD2L, BRI3, CMAS, BCAS2,
CIRBP, CXCR4, CORO1B, CERCAM, CSTF3, ANKRD12, ABCA2, AKAP1, KYAT1, CHST1, BRWD3, C1QL1, CLIP1, CCDC142, ACAD10, CCDC28B, MIR1915HG, BORA, INTS15, BAZ2B, CNOT11, MTRFR, ADIPOR1, COL6A4P1, ANKZF1,
ADNP2, DCBLD2, FSAF1, CFAP68, DCAF10, ATP5F1A, CENPU, CCDC22, ARIH1, FIMP1, ODAD3, CFAP36, B4GALT1, ZFTRAF1, COPA, CLSTN1, CDON, ATP5ME, C1orf52, GON7, CEP55, AGBL3, TMEM121B, CPT1A, C7orf25,
ATP5F1B, AKAP8, NOPCHAP1, C6orf89, COTL1, APBB1, CCNT2, BRMS1, AHCTF1, CISD2, CLDN12, CTTN, HROB, BTRC, ALOXE3, CRYM, ASIC1, COBLL1, CNST, CASP3, COMMD4, AGGF1, ATPAF1, CMTM6, AP1S1,
CDC37L1, CASC2, CDK19, COMT, WDCP, BTBD10, CREG2, ATXN2L, BABAM2, APOM, DCAF15, CCDC90B, DCUN1D2, AJM1, CFAP61, CCDC148, ANKRD46, DCAF7, AARS1, ARRB1, CHTOP, BICD1, ADD1, COX7A2L, BDNF-AS,
COPS8, CCDC144CP, CHMP1B, ATP10D, BAHD1, CASC3, CLUHP3, CMTM8, AP1G2, COG5, ADAM9, AGFG1, ADI1, BCCIP, ATP6V1F, APPBP2, ALKBH1, CSTF1, ARHGAP19-SLIT1, ARFIP1, ACO2, CRTC1, CD248, ADPRM, CCNT1,
CASP10, APH1A, ACTR3C, C1orf122, CDS2, CCDC138, CLDND1, AVPR2, BCL7B, ARVCF, AP1S3, ATP8A1, CTH, BPGM, AUH, CNOT2, BTN2A1, ARID5B, ASB1, CLMN, DBN1, DCAF6, ARF4, CXCL16, EMSY,
CFAP206, CYB5A, AGPAT1, CEMP1, DCTPP1, CFAP418, ASAP3, CCDC34, ARCN1, ARL16, BCKDHA, CDCA3, TRIR, CEP170, VPS50, ACBD6, COG7, ARFGEF2, CBX3, ADHFE1, CCDC59, COMMD2, SGF29, BRME1, AACS,
C14orf93, ACTR5, SPRING1, CCNG2, CCNB1, CSGALNACT2, COX4I1, AP2A1, COG1, CENPO, CDK11B, ADGRE5, CENPS-CORT, AMOT, AUNIP, CRAT, BCAT2, ADGRL1, ANKRD54, STEEP1, CFAP57, CCDC39, CENPP, CLCF1, ARFGAP1,
CRTC3, BCL7A, CCNJL, BMP2K, COQ7, CCDC40, CFAP58, B2M, ACOT8, ALPK1, CCDC136, ARHGEF40, BTF3, CD84, ANKRD16, BMP1, CENPN, BRAT1, CTSS, ACTN4, ABCB8, ANGEL2, ADIPOR2, BRPF1, CKLF,
COMMD10, BTN3A3, C1QTNF1, C3AR1, CCDC83, ANKRD20A11P, CARS1, CCDC163, CKLF-CMTM1, C11orf68, ARPC2, ACO1, ALDH18A1, CLPX, CASP2, COQ9, CIB1, ARFGEF1, ARHGEF2, C9orf78, BANF1, BAGE2, CHMP4B, CDK5, CBLN3,
ABCA17P, MTNAP1, C1D, CREM, ACVR1B, ABCC10, CWC15, APOBEC3C, CREBRF, BUD31, CRCP, CR2, APBB3, CEP57L1, CDNF, BBS1, CENPI, AZI2, CCNL2, CCDC184, HIKESHI, CLCC1, C16orf86, BTBD6, DOCK8-AS1,
ATP6AP2, CAPZA2, ASAP2, ANAPC10, CIRBP-AS1, CCNE1, C8G, CDK8, DCP2, GRK3, BBS12, ATP8B2, BCKDHB, CCDC73, ANKRD20A5P, ARMC9, PHAF1, AHCYL2, COG6, CDC42EP3, ARHGAP26, ANKRA2, PGGHG, BCL2L2-PABPN1, ARFRP1,
ASB7, ARSK, ATXN1L, ABHD17C, CCDC66, C18orf54, CDKN2D, ALAD, CERK, CCR9, CHCHD3, CARS2, ACADS, DRC2, CERS5, ABHD17A, B3GLCT, ACSM3, CDR2L, CHEK1, C17orf100, C11orf58, DCPH1, CDK2, BIN2,
ADPGK, CECR3, COPG1, BAGE3, CTBP1, CSPP1, ANKRD20A4P, ADCY4, COA7, ACAD9, ASPHD2, CRELD1, ATP1A3, RMC1, ATP9B, ARHGAP30, ALG1, ATG4B, CCDC88C, ASPHD1, ARL5A, CDC20, CCDC126, BST2, ALOX12P2,
BOLA3-DT, AVPI1, ATOX1, ARL4D, COG8, ARRDC2, ANKRD24, CD1B, CEP19, CPD, ATP13A2, CDKL5, CNOT3, CLN6, ADAT2, ATP5MC1, CC2D1A, DACT3, BAP1, AP3D1, B4GALT3, AKAP17A, BSPRY, ATP5MC3, DBI,
AXIN1, CIAO1, CEP192, AKR1A1, AK8, ATP5MF-PTCD1, CDC40, ARPC4-TTLL3, CDK2AP1, ATF5, LINC02908, ACYP2, CKAP4, CTPS2, CRELD2, CCDC122, CMTM4, CSNK2A2, CEBPB, CITED2, ATM, CHAF1B, CFAP298, ADAMTS14, CSNK2A1,
CAMTA1, CALU, CDC25C, ACVR2B, CCDC9, CARD19, BAZ2A, COPB1, ADCY3, CIMIP5, CNPY2, ANXA2R, ARSG, CACNA1S, CEP72, ATF2, CLCN3, COX11, ARMC6, CALCRL, C2CD4B, COX17, CREG1, TEDC1, CDK5RAP3,
BLOC1S1, CPSF4, C21orf58, ADCK5, CA6, BECN1, BLMH, CDIPT, BEND5, ATXN7L3B, CYP2R1, CBLB, AVL9, AMER1, CAPS2, AAR2, CKS1B, AUP1, YWHAH-AS1, BID, AMDHD1, CBLL1, AASDH, AXDND1, RTRAF,
BTAF1, ATXN1, DCAF5, ANLN, AANAT, CMC1, BTD, EOLA1, CENPH, CTNNAL1, D2HGDH, BBS10, B4GALT7, ODAD1, UTP4, CYB5D1, AEN, COA8, APMAP, NAXE, CARM1, CIB2, TMEM268, ARL6IP5, COL1A1,
ARHGEF9, CUTC, COX8A, ATF3, AIG1, CCDC92, CCDC71, CES3, JAML, ARHGDIA, ACP1, RBIS, CCDC174, ALDH9A1, ALDH5A1, DBNDD2, AURKB, AP3M1, BNC2, BTBD7, ARID5A, APOL6, CAMSAP2, RTL10, DBIL5P,
ACOT2, CYP2U1, CD99L2, ABHD15, CCDC106, DCUN1D3, ANGPT1, BNIP2, C6orf118, CCDC24, BLVRA, RPP38-DT, CLASRP, BOLA3, DCTN6, ATG12, CCDC171, CTBS, CPLANE1, ANKHD1, COX5A, CEP76, ANP32A, CZIB, BATF3,
TRAPPC14, CTNNB1, CNDP2, CC2D2B, ANG, AGAP2, AP2B1, DBF4B, ATRIP, C20orf144, AKT2, DAP, CD3E, ADISSP, HAPSTR1, AMBRA1, ALG13, BUB1B, AFF2, BLZF1, ADAT1, CAPN7, ANAPC7, CRY2, CALR3,
C6orf52, ARPC3, XTBD1, APBB1IP, ADRM1, DCLRE1B, ALG12, CRYGN, COX18, ATG4D, CCDC78, CENPS, CLIP2, BIRC6, BATF, CYB561D1, C1orf53, CAST, CRYBB2P1, ALKBH7, BROX, DCDC1, ABCC1, ANAPC1, CORO7-PAM16,
ARL5B, DCAF12, ANKS1A, CDC5L, ACTN1, ATP6V1D, CNN2, CXXC5, CLPTM1, CYP46A1, CACTIN, ALYREF, CETN4P, CUL4A, BANP, BLK, AGPAT3, COQ8B, CUL3, COPS7B, CAB39L, ODR4, ATG16L2, CENPL, ARMH3,
AGPS, ATP1A1, BTN3A2, BTN2A2, CSF1, PAXX, ABAT, CHCHD6, ACAT2, CCT6B, ARL5C, BTF3L4, CELSR2, CREB1, COQ6, ASCC2, CNOT10, ATR, CBX2, COL6A1, ATP6V0E2, APLF, CDH2, CPTP, ARRDC3,
CTIF, CYP4V2, AKAP7, FERRY3, CALR, CCDC18, AHSA1, DCAF11, ATN1, CBX5, ANXA7, MRNIP, ZNF22-AS1, TMEM267, ADSS1, CHAC2, ARHGAP17, CMIP, C2orf42, CLNS1A, ACOT7, CCDC74A, ACTL6A, BSCL2, AURKA,
CACYBP, APOO, CHIC1, CD69, CMTR1, TRMO, DNAAF9, BTBD3, CGGBP1, SLF1, BZW2, CYB5R4, BRIP1, AKIP1, CDK16, ANXA4, CASD1, ATF6, INTS13, AASDHPPT, ATE1, CCNYL1, ALDOA, ABI1, BAHCC1,
CYB5R1, CCDC85B, AFTPH, MAIP1, CLMB, AMN1, C5orf15, CNOT8, ARHGAP42, CCDC121, C1orf56, CHST15, ANKRD36B, ASCC1, AK2, SMIM29, CEP68, CAHM, CUL9, COA4, CENPM, ACAT1, ATP2A3, BTN3A1, CHP1,
DCAF13, CDC34, CHPF2, ADORA2A, ACAP2, ATAD3A, ALKBH3, CRIPT, ANO10, CCDC186, DCAKD, ADAR, C2CD3, CELF1, REX1BD, ASB16-AS1, COX7A2, CSRNP2, CST7, BACE1, COX16, BLOC1S6, ACOX1, ATXN7L1, CCDC141,
ARHGAP23, DMAC2L, AKAP5, CLGN, TLE5, CCAR2, LINC02875, ABHD13, BRD1, C2orf76, CDH15, CCDC117, ARMC1, CAPZB, CASP6, GATD3, ASB3, CNIH4, TSLIG2, CD59, CD274, CORIN, CHCHD1, CD7, CCSAP,
BACH2, ATP5IF1, BMAL2, AHNAK, ATP6V0C, C1RL, CSRP1, CD47, CDC23, CCDC137, CADM4, CCAR1, CHD3, CNOT6, CMSS1, ALDH1B1, SHFL, CABLES2, BBOF1, CAMKV, CFAP52, AXIN2, CCDC74B, CRTC2, CAB39,
CHCHD7, CALHM2, COMMD3, ACOX3, RUSF1, ATP5PF, ARFIP2, ODAD2, CDC42, CYSRT1, TIMM29, SPMIP4, DCPS, MYG1, CDK18, ATP2A2, ATG4A, CCT5, CCNO, CCDC85C, CDKN2AIP, CHAF1A, BHLHE23, CACNA1C, DAAM1,
APOL2, CAMKMT, C2orf15, BRMS1L, BORCS7-ASMT, CD72, DBNL, ACSF3, CPNE7, CCT6A, COPS6, ACY3, CXCL3, ANAPC16, ATXN10, CPNE1, CAPN10, ARL8A, CRTAP, CAAP1, CR1, ANP32B, CCDC13, BBS4, ZNG1E,
CYBRD1, ALAS1, CD79B, ASF1B, ALDH6A1, ADAM17, CAT, CYS1, DAZAP2, CMC2, BMAL1, CIAPIN1, BRCA1, CCDC87, DCAF17, DCAF8, CUL7, CDC42SE1, AKTIP, ARPC5L, COA3, ANKRD26, CDK5R1, ARHGAP5, COMMD3-BMI1,
CDKL1, COPS5, CPS1, ACTR2, CENPV, BRD3, APOBEC3F, ALKBH2, ATG10, MAPDA, CD320, CLVS2, ACD, CIT, AMFR, AZGP1P1, APBA3, ATG2B, CCDC42, CHD8, BAG4, ATP2B4, ACTRT3, FAAP24, BBS5,
AKT1, CCL1, CD2BP2, CRIP2, ATP5F1D, DCLRE1A, ASXL2, ADAM22, BBIP1, BRD9, ASH2L, DGLUCY, CLEC11A, ANKRD31, C1orf35, ATP6V0E1, CEP120, AAAS, CSNK1D, CIZ1, COQ4, CPNE2, AMACR, C1orf74, ACE,
CGRRF1, AP5Z1, CHMP1A, C22orf23, BMI1, CORO1A, CRBN, AHCY, CPEB2, ALG11, AP2A2, ATG4C, ATP6V1G1, ATG13, CHCHD4, BHLHE41, CDC42EP4, CEBPG, MTRES1, ATP5PO, APTX, BCAP29, ABCA15P, ADAM10, DNAAF8,
BRF2, CBX6, BOD1, FAM241A, BAZ1A, ANKIB1, CLCN6, CARF, RAB5IF, CDKL3, NAXD, CSNK1G1, CHTF18, BSG, CBR3, NKAPD1, ALG9, CCDC157, BTG2, CSE1L, ADM, C12orf42, BIRC2, ABHD18, CENPB,
CDC14A, ABHD14A-ACY1, C1RL-AS1, ARSB, ADAM19, ACYP1, CPNE5, CDK9, ACAD8, AGL, APOBEC3D, ARHGAP11B, BTBD2, AK3, PRMT2IP, AREL1, AFG3L1P, SPOUT1, NDUFAF8, CLTC, C1orf216, CBX7, CLTA, CBX8, CHFR,
ARID3B, DACH1, DANCR, ARMCX5, AP3S1, CWC25, APPL2, AIMP2, AKR1B1, CD300A, BIVM, ARID4B, CCDC86, CHD7, CHST14, CLPTM1L, ARID3A, AKAP13, AMZ2, ALCAM, BOLA1, AIP, CBFB, CCDC28A, BPNT1,
C11orf91, COL5A1, CDC26, ARAP1, API5, CLPB, ATRAID, COMMD9, CAMK2D, CNTD1, CEP104, ATP1B3, CHRNA5, AIFM1, CCT6A3P, AAMP, CWC27, CAPNS1, PIERCE1, CFAP97, CCDC32, LINC02870, APEX2, CISD3, BICD2,
CTPS1, CFL1P1, SVBP, TASL, AIDA, ARPC1A, ACAP1, CYBA, ADARB2, COMMD6, CCDC181, CMAHP, CLBA1, ARHGEF17, ALG10, ABCG4, CABIN1, CCDC77, AKT1S1, ARL8B, ADAT3, ANXA11, CLUH, CARD16, YJU2,
ACP6, CCT3, CENPF, CNEP1R1, ATG101, CTDP1, CAPN1, CCR5, B3GALNT2, CLN5, C4orf46, BRWD1-AS1, CAP1, CABP1, CCNF, BET1L, ARHGAP12, CUL2, ATP6V1E1, BBX, DAP3, CIMIP2C, VMA22, AP3M2, AGO4,
CHRNA3, CEP83, CDCA8, CHPF, CRYZL1, CBFA2T2, CNTLN, CSF2RA, DCAF4, ALG3, ACY1, CTSH, AP4B1, CTDSP2, C2CD5, ARPC5, ALKBH4, AMPD2, CPXCR1, ANKHD1-EIF4EBP3, C1orf50, ACBD3, CIRSR, BSN-DT, ARFGAP2,
BAGE, AP3B1, BCAS4, ANAPC11, ARL15, CREB3, B4GALT6, COPE, ARL2BP, CDK7, ARHGAP1, CENPW, CROCC, CCDC6, CPSF6, AGRN, COQ10B, HPF1, CLN8, CCDC43, CHURC1, CYTH3, CIPC, ACBD4, CHURC1-FNTB,
ASCL4, CHMP2A, AATF, CDR2, CYSTM1, ATP5PB, CPSF2, ABCE1, CCDC14, ACTR10, BCKDK, POLR1G, ARIH2, AQR, ABCA7, ACTR8, BRD8, SNHG32, COX20, BRCA2, AP4S1, AKIRIN2, DCTN5, CDK11A, ATP5MJ,
ACSL4, CHRNB1, AOPEP, STMP1, COMTD1, AGTPBP1, ASNSD1, DAPK3, BSN, BNIP1, ANXA2, KYAT3, BAZ1B, ANKMY2, CLCN2, DBF4, C1orf174, COQ10A, CPED1, ZNG1C, ARAP2, ABHD5, ARL6, ALG6, C20orf203,
CCDC71L, CEP97, AMZ2P1, CCDC38, APIP, CNOT6L, C8orf76, ACADSB, AKAP10, ABHD3, ATP6AP1, CXCL1, BAGE4, CATSPERG, CAPRIN2, ACIN1, ABCA5, AGO3, ANKRD50, CDH24, CTSB, ALS2, COMMD8, CCNDBP1, ATP5F1E,
CD1E, BPHL, AGK, ADSS2, ANKRD17, ADAM15, CSMD3, ACBD5, CDC20B, CREBBP, CFLAR, C19orf53, CDC73, ATP7A, CARNMT1, BOD1L1, CHPT1, ANKRD39, SPINDOC, CD3G, ARHGEF18, ATP1A1-AS1, ACSS1, ANKRD44, SPACA9,
C15orf40, MICOS13, ANKRD10, BRI3BP, AGPAT5, CPEB4, COG3, FAM174C, ACSL3, CCP110, CD58, CYREN, RLIG1, ANKRD49, ATL1, ASH1L, CAPN15, CCDC61, CYLD, ASB13, MISO1, BTN2A3P, APOBR, CNNM4, CLOCK,
CEP78, ANAPC13, AHI1, BIRC3, APLN, CERS6, C9orf43, CHRNA6, CHAC1, ARHGAP31, AJUBA, CTDSP1, BLOC1S3, COPB2, TOP6BL, ADK, CORO2A, C19orf47, AZIN2, CYFIP1, BRF1, UQCC6, CCDC93, DNAAF19, ABCF2,
BMPR1A, CEP250, ABRACL, ATRNL1, ARHGEF1, AIRIM, ATP8B3, CLK4, ANAPC4, CCDC102A, C1QBP, ARL2, C22orf39, ARFGAP3, ACER2, CPSF3, DNAI7, C1GALT1, COA6, ATF6B, AHSG, CCDC12, APEH, ABLIM2, COX6A1,
S1PR3, AURKAIP1, CIDECP1, CISD1, ANKRD33B, CEP290, CCNE2, ARG2, COX19, CDC37, CXorf65, MIR3667HG, ADAMTS10, MIX23, BCL10, CWC22, BSDC1, CTNS, APC, ARSA, CAMKK2, C16orf95, APCDD1, CDC42SE2, CDKN3,
BPTF, CTNNBIP1, BMS1, CAND2, CKB, C20orf96, ARV1, BRK1, ABCA3, AKR7A2, NOCT, CHMP3, ACOT13, CDH17, CDIN1, ACTR3B, CELF5, CLASP2, ADH5, COQ5, ATRX, CXXC1, CD55, ARMCX6, ANKRD20A8P,
AKIRIN1, B9D1, ARL14EP, AIMP1, CCR7, ARMCX3, ADPRS, ABCD2, DCAF16, ACSS2, CCDC51, ANGPTL5, ARHGAP33, C12orf60, ATIC, COX6B1, CPSF7, CHN2, ABTB1, ATF7, BLOC1S2, BAX, C8orf82, BCL2L12, CH25H,
AMIGO3, C6orf120, C1R, TMEM266, CCDC7, CLTB, BCL2L13, AMIGO2, CEP135, C11ORF48, CASK, CANT1, CAMLG, ARF5, ANAPC15, C15orf61, CTBP2, ACLY, COLQ, SELENOH, CHM, ARPP19, APOA5, CXCL2, APH1B,
ACSF2, CLHC1, CRYL1, MACIR, CEP89, CCDC159, BCHE, CHKB, BCAT1, ALG2, CARD11, BIK, BCL9, CD79A, ATXN3, ADNP, CTBP1-DT, CRAMP1, CFAP53, BRAF, ATRN, CCPG1, ACTA2, AAGAB, CCNK,
BORCS7, COQ3, ANTXR1, C1QL4, LTAP1, C1orf198, CPEB3, BUB1, ADGRB2, CTU1, CSTF2T, ATP6V0A1, ARRB2, ATG14, CDKN2B-AS1, C19orf25, ABL1, ANKDD1A, CNNM3, CCDC167, COX6C, RIMOC1, C1orf159, C6orf62, CBL,
BIRC5, CSNK1E, DAPK2, CC2D1B, CORO6, CASP4, ASGR1, ATAD5, IFT38, BRPF3, CYC1, CTSA, COPRS, ALMS1, BMF, CACFD1, HDIP1, ATG2A, CFAP263, BARD1, CSAD, C4BPB, COA1, CARHSP1, BRIX1,
CAMKK1, ABHD11, AOAH, CEACAM1, B9D2, TWNK, BZW1, SAMTOR, ARPC4, BNIP3L, CCDC15, CDK10, BAK1, COPS3, CYCS, COX5B, CARD8, CDCA2, DAPL1, ZNG1A, AP1B1, COPG2, CCSER2, CNIH1, CKAP5,
SHLD1, ACTR3, DCTN4, CHMP2B, COG2, CA5BP1, CXorf38, CAND1, CAMK1D, BOP1, CRABP2, CEP44, DMAC2, C8orf58, CFDP1, BIN3, CCNI, CD1A, CCDC150, AGBL5, CCDC57, CD3D, ARPC1B, CSDE1, ASB6,
BRCC3, ALDH16A1, ATG7, C16orf54, FIRRM, CPNE3, CHD9, AARS2, ADARB2-AS1, ATG9A, ANGEL1, MOSMO, ARMCX5-GPRASP2, ACVR1, BAGE5, CFH, BEND3, ACTR6, CFAP184, CCNB1IP1, ARL6IP1, DCLRE1C, COX7C, CYP20A1, ACAA1,
CHN1, CS, BAG3, ASXL1, ACTB, CFAP119, AMOTL2, AQP3, BLOC1S5-TXNDC5, CPT2, AAK1, ASCC3, BIN1, ACBD7, WASHC3, CNNM2, CRADD, CYTH1, ARHGAP4, CTCF, ATG16L1, CD8A, ARHGAP5-AS1, BAG2, CSTPP1,
COMMD5, DCTD, CYB5B, C19orf48P, CDAN1, C2CD2, ADCK2, ABCD1, CBX4, C5orf34, CDC16, C5orf22
